# TG(20:1(11Z)/18:0/18:3(9Z,12Z,15Z))

Organism: Homo sapiens
Source: Harmonizome dataset HMDB Metabolites of Enzymes
Set type: metabolite
Association: protein-metabolite associations by manual literature curation
Measurement: association by literature curation

Genes (34):
LPL, MOGAT1, CPT2, DGAT2, SLC27A1, PNPLA3, CPT1A, MGLL, APOC3, PNLIPRP2, MTTP, APOA1, APOA4, PNPLA4, DGAT1, CEL, LIPC, MOGAT2, PLB1, LIPG, CES1, LIPE, LIPF, APOE, PNLIP,
APOA5, APOB, LIPA, CETP, MOGAT3, CD36, PNLIPRP1, P4HB, CPT1B

Link: http://www.hmdb.ca/metabolites/HMDB50369
